Organism: Homo sapiens
Source: miEAA, NPInter mature

microRNAs (9):
- hsa-miR-448
- hsa-miR-630
- hsa-miR-634
- hsa-miR-643
- hsa-miR-4275
- hsa-miR-512-3p
- hsa-miR-216b-5p
- hsa-miR-3065-3p
- hsa-miR-194-5p

microRNA set: ATP6V0A2
